Organism: Homo sapiens
Source: DGIdb

Targets (5):
- BIRC5 (baculoviral IAP repeat containing 5): TTD
- CTAG1B (cancer/testis antigen 1B): TTD
- MAGEC1 (MAGE family member C1): TTD
- MAGEC2 (MAGE family member C2): TTD
- TPBG (trophoblast glycoprotein): TTD

Compound: CV-9201
